# epithelioid malignant peripheral nerve sheath tumor

Organism: Homo sapiens
Source: Harmonizome dataset DISEASES Text-mining Gene-Disease Association Evidence Scores
Set type: disease
Association: gene-disease associations from automated text-mining of biomedical literature
Measurement: association by text-mining

Genes (20):
SMARCB1, ENO2, PIP, CD99, PAX8, CLDN1, CLDN7, SYP, MYOG, KMT2A, MYOD1, CDX2, TAP1, NGFR, MLANA, B3GAT1, GFAP, CHGA, WT1, NF1
